GO term: positive regulation of double-strand break repair via homologous recombination
Species: Rattus norvegicus
Database: Gene Ontology annotations
Description: Any process that activates or increases the frequency, rate or extent of double-strand break repair via homologous recombination.
Identifier: GO:1905168
Synonyms: positive regulation of HDR; positive regulation of homologous recombinational repair; positive regulation of homology-directed repair; positive regulation of HRR; positive regulation of Rad51-dependent recombinational repair; positive regulation of Rhp51-dependent recombinational repair
Parent terms: is a regulation of double-strand break repair via homologous recombination; is a positive regulation of DNA recombination; is a positive regulation of double-strand break repair
Regulates: positively regulates double-strand break repair via homologous recombination
Aspect: biological process
Evidence codes: IEA electronic annotation; ISO sequence orthology; ISS sequence or structural similarity

Genes annotated directly (4):
- Blm (BLM RecQ like helicase): acts upstream of or within, ISO
- Fancb (FA complementation group B): acts upstream of or within, ISO
- Parp1 (poly (ADP-ribose) polymerase 1): involved in, ISS; IEA; ISO
- Wrap53 (WD repeat containing, antisense to TP53): involved in, ISS; IEA; ISO

Genes annotated directly: involved in, IEA; ISO (12):
- Was (WASP actin nucleation promoting factor)
- Dmap1 (DNA methyltransferase 1-associated protein 1)
- Arid2 (AT-rich interaction domain 2)
- Skp2 (S-phase kinase associated protein 2)
- Vps72 (vacuolar protein sorting 72 homolog)
- Brd8 (bromodomain containing 8)
- Ep400 (E1A binding protein p400)
- Helq (helicase, POLQ-like)
- Pias4 (protein inhibitor of activated STAT, 4)
- Mbtd1 (mbt domain containing 1)
- Ercc6 (ERCC excision repair 6, chromatin remodeling factor)
- Ruvbl2 (RuvB-like AAA ATPase 2)

Genes annotated directly: involved in, ISO (20):
- Actb (actin, beta)
- Actl6a (actin-like 6A)
- Atm (ATM serine/threonine kinase)
- Epc1 (enhancer of polycomb 1)
- Epc2 (enhancer of polycomb 2)
- Fus (Fus RNA binding protein)
- Ing3 (inhibitor of growth family, member 3)
- Meaf6 (MYST/Esa1-associated factor 6)
- Morf4l1 (mortality factor 4 like 1)
- Morf4l2 (mortality factor 4 like 2)
- Mrgbp (MRG domain binding protein)
- Mrnip (MRN complex interacting protein)
- Ooep (oocyte expressed protein)
- Peli1 (pellino E3 ubiquitin protein ligase 1)
- Rad51ap1 (RAD51 associated protein 1)
- Rnf126 (ring finger protein 126)
- Ruvbl1 (RuvB-like AAA ATPase 1)
- Trrap (transformation/transcription domain-associated protein)
- Wdr48 (WD repeat domain 48)
- Yeats4 (YEATS domain containing 4)

Genes annotated directly: involved in, ISS; ISO (9):
Uchl3, Prmt1, Crebbp, Actr2, Rnf8, Hdgfl2, Khdc3, Kat5, Timeless
